Organism: Candidozyma auris
Source: Gene Ontology annotations
Aspect: cellular component
Evidence codes: IEA electronic annotation

Genes annotated directly: located in, IEA (19):
B9J08_000074, B9J08_002487, B9J08_004757, B9J08_002876, B9J08_005259, B9J08_004955, B9J08_004935, B9J08_003081, B9J08_004116, B9J08_005130, B9J08_005136, B9J08_002503, B9J08_002829, B9J08_003856, B9J08_002403, B9J08_003387, B9J08_003220, B9J08_003868, HRR25

Further genes annotated to more specific terms (4):
B9J08_001038, B9J08_000549, B9J08_002497, B9J08_001636

GO term: mitotic spindle pole body
The microtubule organizing center that forms as part of the mitotic cell cycle; functionally homologous to the animal cell centrosome.
Identifier: GO:0044732
Parent terms: is a spindle pole body
Child terms with annotated genes: central plaque of mitotic spindle pole body (1); half bridge of mitotic spindle pole body (2); inner plaque of mitotic spindle pole body (2); outer plaque of mitotic spindle pole body (1); old mitotic spindle pole body (8); new mitotic spindle pole body (5)
